# ZNF510 (zinc finger protein 510)

Organism: Homo sapiens
Source: ChEA3 tissue library, liver
Content: genes co-expressed with the factor in samples of this tissue

Co-expressed genes (300):
RBAK, DDX6, STRN, INTS2, MED13, PIKFYVE, CDK13, PKN2, PTAR1, TNKS2, ZFP91, RANBP6, ZZZ3, SENP6, SNX13, BRWD1, TRIP12, UBXN7, RPS6KB1, SECISBP2L, EPC2, IREB2, NR2C2, NCBP1, FKTN,
DCAF17, ZBTB44, CLASP2, TOP2B, SETX, PRDM10, ZKSCAN8, SUZ12, ZBTB6, SP3, RNF169, ZNF621, MKLN1, TOPORS, QSER1, CEP120, SOCS4, ERBIN, RABEP1, DYRK1A, ZNF782, SETD2, NBR1, RC3H2, ZDHHC21,
GSK3B, TSTD2, NAA25, RANBP2, ZNF180, ZNF225, MBTD1, TOGARAM1, SCAF8, UBR3, SIRT1, APPBP2, RICTOR, PPP6R3, SPAG9, UBE4A, USP47, PCNX4, UBR2, ACAP2, TLK2, NF1, ZNF12, KLHL11, GTF2A1,
RIF1, ZNF146, VIRMA, DMXL1, VPS13A, RALGAPB, PUM1, MGA, SMC5, TTC17, PDS5A, ERCC6L2, ARHGEF12, DLG1, PURB, ZNF644, FEM1B, MED23, RALGAPA1, EXOC5, ZNF507, OTUD4, XPO4, ITCH, ZSCAN12,
LTN1, SMCHD1, ACVR2B, MTCO3P29, KIAA1143, PALS1, BTAF1, CNOT1, TASOR, EMSY, SELENOI, SF3B1, UGGT1, PRR14L, PIK3C2A, ZBTB11, MTX3, USP34, OGA, MIB1, USP25, CEP97, PCF11, RP4-800G7.3, ATP13A3,
CCNT1, EPG5, ZBTB5, CAPN7, ZNF197, BLTP1, PUM2, GTF3C3, HEATR5B, TASOR2, ZNF484, UBN2, TTC21B, DIP2B, LATS1, TRPM7, PRP4K, SMARCAD1, BRAF, CTAGE7P, ATG14, RP11-192M23.1, TNKS, HECTD1, KDM3B,
ZNF658, XPO1, PANK3, CTDSPL2, TRIM33, SYNJ1, CAND1, CAB39, NUP153, PPWD1, PTBP3, APC, ATM, OPA1, RABGAP1, NAA30, NIPBL, TBC1D12, ZNF594, BIRC6, CTC-325H20.7, ZNF227, PMS2, CHD6, MED13L,
LNPEP, ECPAS, SLC30A6, LMBRD2, GTF3C4, CCNT2, NSD1, DICER1, NOC3L, ICE1, SPG11, PAXBP1, LARP4, CPSF2, ZNF84, RBM27, ZNF776, ZMYM4, USP37, NEK1, MAP3K4, CEP192, DNA2, SRSF1, PHF3,
ZMYM1, UHRF2, MON2, ATG2B, WDR48, AHCTF1, RELCH, HP1BP3, TCF12, SCYL2, ZBTB26, RBSN, BRIP1, SMAD4, HIPK1, MTND3P23, ZFR, ZNF354C, DOP1A, FBXO45, TBCEL, IDE, PKDREJ, GOLGB1, CLTC,
CKAP5, ZDHHC17, CUL3, SLK, CCDC14, GPBP1L1, MAP3K2, ZNF45, USP24, TRAPPC11, PICALM, BCLAF1, FBXO28, ICE2, RP11-767N6.2, RBM26, PBRM1, FNIP1, IPO8, ZNF222, AKAP11, DMTF1, RANP4, S100PBP, KDM4C,
RC3H1, SP1, U2SURP, PCM1, RASA1, MSL2, KRR1P1, ALS2, YTHDC2, IPO7, HAUS6, NOL8, BTN2A3P, VCPIP1, BICRAL, AP1G1, KIDINS220, DPY19L1P1, MATR3, RGPD8, FBXO30, UBR5, CHD1, EPS15, RP11-330C7.3,
ATAD2B, RBM12B, MPHOSPH9, BACH1, DPP8, USP9X, SHPRH, BRWD3, OXSR1, SMU1, KLHL15, WDR11, ZNF678, STAG1, RYK, QKI, KRIT1, RLF, MFAP3, AKAP10, NUP160, HECTD2, MTREX, AP4E1, STAM2
